# nucleolar peripheral inclusion body

Organism: Candida dubliniensis CD36
Source: Gene Ontology annotations
Aspect: cellular component
Evidence codes: IEA electronic annotation

Inclusion bodies located at the nucleolar periphery where several nuclear factors are reversibly aggregated and sequestered during acute heat stress or starvation.

Genes annotated directly: located in, IEA (16):
SSA2, MEX67, HHT2, CLB4, YCS4, HHT21, HSP104, RRP6, CDC5, MLP1, IPL1, CDC14, CDC28, CLB2, CD36_19720, CD36_70460

Identifier: GO:0140602
Synonyms: nucleolar rings; NuRs
Parent terms: is a nuclear inclusion body
